# protein localization to euchromatin

Organism: Drosophila melanogaster
Source: Gene Ontology annotations
Aspect: biological process
Evidence codes: IDA direct assay; IMP mutant phenotype

A process in which a protein is transported to, or maintained in, a location within an euchromatin.

Genes annotated directly (2):
- su(Hw) (suppressor of Hairy wing): involved in, IMP PMID:30514714
- Su(var)205 (Suppressor of variegation 205): involved in, IDA (has input Ssrp; has input dre4) PMID:20889714

Identifier: GO:1905632
Synonyms: protein localisation in euchromatin; protein localisation to euchromatin; protein localization in euchromatin
Parent terms: is a protein localization to chromatin
